negative regulation of TORC2 signaling
Danio rerio, Gene Ontology annotations

Any process that stops, prevents or reduces the frequency, rate or extent of TORC2 signaling.

Identifier: GO:1903940
Synonyms: down regulation of TORC2 signal transduction; down regulation of TORC2 signaling; down-regulation of TORC2 signal transduction; down-regulation of TORC2 signaling; downregulation of TORC2 signal transduction; downregulation of TORC2 signaling
Parent terms: is a negative regulation of TOR signaling; is a regulation of TORC2 signaling
Regulates: negatively regulates TORC2 signaling
Aspect: biological process
Evidence codes: IBA biological aspect of ancestor

Genes annotated directly (2):
- deptor (DEP domain containing MTOR interacting protein): involved in, IBA
- si:dkeyp-97e7.9 (si:dkeyp-97e7.9): involved in, IBA
